Organism: Rattus norvegicus
Source: Gene Ontology annotations
Aspect: cellular component
Evidence codes: IBA biological aspect of ancestor; ISO sequence orthology

Genes annotated directly (1):
- Apob (apolipoprotein B): part of, IBA; ISO

GO term: mature chylomicron
A chylomicron that contains apolipoprotein C2 (APOC2), a cofactor for lipoprotein lipase (LPL) activity, and has a mean diameter of 500 nm and density of 0.95g/ml. Mature chylomicron particles transport exogenous (dietary) lipids from the intestines to other body tissues, via the blood and lymph.
Identifier: GO:0034359
Parent terms: is a chylomicron
